Organism: Drosophila melanogaster
Source: FlyBase phenotype annotations (phenotypic class, or the anatomical structure affected)

Genes whose perturbation gives this phenotype (1):
- vnd (ventral nervous system defective): vnd<6> (embryonic stage 11) PMID:17038517

Phenotype: Pav1 neuroblast
Neuroblast 2 of the ventral anterior protocerebrum.
Identifier: FBbt:00005862
Parent terms: is a ventral anterior protocerebral neuroblast
